Organism: Xenopus laevis
Source: Gene Ontology annotations
Aspect: biological process
Evidence codes: ISS sequence or structural similarity

Genes annotated directly (1):
- slc5a8.L (solute carrier family 5 member 8, gene 1 L homeolog): acts upstream of or within, ISS

GO term: acetate transport
The directed movement of acetate into, out of or within a cell, or between cells, by means of some agent such as a transporter or pore.
Identifier: GO:0006846
Parent terms: is a monocarboxylic acid transport
